Organism: Caenorhabditis elegans
Source: WormEnrichr library GO Molecular Function AutoRIF Predicted zscore
Set type: genes predicted for the term from their co-expression with genes already linked to it

Genes (199):
kin-29, nmr-1, mfsd-6, glc-3, C13G3.1, flp-19, dop-5, kvs-2, che-12, ZC443.4, acr-12, osm-10, H11E01.3, npr-2, dop-3, cpna-5, unc-10, tmem-132, nmr-2, snet-1, F43C9.2, ZC132.11, unc-58, dop-2, arcp-1,
C02B8.3, nhr-158, tag-180, pghm-1, srw-10, F10E7.9, pde-4, F28E10.1, nrx-1, nlp-21, T06G6.3, F02C12.2, cutl-15, unc-104, frpr-2, unc-46, snn-1, F54G2.1, kin-1, rga-6, DH11.5, nlp-17, nlp-50, F21C10.3, ZK54.3,
gcy-32, cest-19, slo-2, ins-3, rgs-6, R02D5.6, kcnl-3, ilcr-1, lgc-4, W02C12.2, sto-2, F44G4.7, xbx-9, lgc-38, cah-2, mec-18, F20D6.8, aex-3, R13H7.2, unc-14, nlp-99, pgal-1, nca-2, wdr-54, snt-4,
F57C7.4, npr-16, ins-30, gsa-1, lron-6, mps-1, lite-1, H01G02.3, F54E4.3, cal-4, Y102A11A.9, unc-41, sphr-1, lron-5, flp-9, nssp-30, acy-1, trk-1, rbf-1, klp-13, Y73F8A.5, C06E7.2, F09E10.7, nep-21, npr-18,
cmk-1, zig-2, C15C7.4, sra-12, oig-5, mtd-1, clh-2, srd-27, B0563.6, K04E7.1, lgc-39, mec-12, lgc-36, lge-1, scd-2, C01C4.2, unc-25, K05F1.6, B0222.1, tbc-18, mec-17, kvs-1, unc-18, acr-2, cab-1,
Y119C1B.3, sad-1, pdf-1, mec-3, ilys-4, exp-2, Y106G6G.2, sbt-1, unc-36, C26D10.6, del-1, ser-2, gpr-158, unc-43, qui-1, unc-80, nhr-1, twk-17, madd-4, C12D5.4, gar-2, jnk-1, plc-1, mec-9, srsy-2,
nssp-58, gcy-18, ift-139, K09E4.4, lim-4, acy-2, pitp-1, cle-1, flp-27, tsp-7, znf-474, pdfr-1, tbc-16, kcnl-1, C34B4.3, ZC581.9, lim-9, rhgf-1, tyra-3, unc-13, shk-1, unc-79, R13H4.5, glr-1, lgc-58,
inpp-1, glr-5, mec-1, T27A10.2, apt-9, T28D6.5, twk-43, F09G8.5, mec-7, ubc-17, tpan-1, ZK265.7, dgk-5, cha-1, nssp-52, clip-1, K02F2.5, degt-1, gbb-2, npr-29, sol-1, abts-3, nssp-24, lgc-57

Gene list: sterol transporter activity (GO:0015248)
